phosphatidic acid biosynthetic process
Dictyostelium discoideum, Gene Ontology annotations

The chemical reactions and pathways resulting in the formation of phosphatidic acid, any derivative of glycerol phosphate in which both the remaining hydroxyl groups of the glycerol moiety are esterified with fatty acids.

Identifier: GO:0006654
Synonyms: phosphatidate biosynthesis; phosphatidic acid anabolism; phosphatidic acid biosynthesis; phosphatidic acid formation; phosphatidic acid synthesis
Parent terms: is a phosphatidic acid metabolic process; is a glycerophospholipid biosynthetic process
Aspect: biological process
Evidence codes: IBA biological aspect of ancestor; ISS sequence or structural similarity

Genes annotated directly (3):
- dgkA (diacylglycerol kinase): involved in, ISS
- DDB_G0289259 (hypothetical protein): involved in, IBA
- DDB_G0291332 (hypothetical protein): involved in, IBA
